Organism: Caenorhabditis elegans
Source: Alliance of Genome Resources disease annotations
Evidence codes: IEA electronic annotation

Associated genes (5):
- bckd-1A (2-oxoisovalerate dehydrogenase subunit alpha;2-oxoisovalerate dehydrogenase subunit alpha, mitochondrial): implicated via orthology, IEA based on BCKDHA (Hsa), Bckdha (Dme)
- bcat-1 (Branched-chain-amino-acid aminotransferase, cytosolic): implicated via orthology, IEA based on Bcat2 (Mmu)
- dbt-1 (Lipoamide acyltransferase component of branched-chain alpha-keto acid dehydrogenase complex, mitochondrial): implicated via orthology, IEA based on Dbct (Dme), dbt (Dre)
- Y44A6D.5 (Branched-chain-amino-acid aminotransferase): implicated via orthology, IEA based on Bcat2 (Mmu)
- bckd-1B (2-oxoisovalerate dehydrogenase subunit beta, mitochondrial): implicated via orthology, IEA based on BCKDHB (Hsa)

Further genes annotated to more specific terms (1):
dld-1

Disease: maple syrup urine disease
An organic acidemia that is caused by a deficiency of decarboxylase leading to high concentrations of valine, leucine, isoleucine, and alloisoleucine in the blood, urine, and cerebrospinal fluid and characterized by an odor of maple syrup to the urine, vomiting, hypertonicity, severe mental retardation, seizures, and eventually death unless the condition is treated with dietary measures.
Identifier: DOID:9269
Synonyms: BCKD deficiency; branched chain alpha keto acid dehydrogenase deficiency; Branched Chain Ketoaciduria; Branched-Chain Ketoacidurias; Classical Maple Syrup Urine Disease; Classic Maple Syrup Urine Disease
Parent terms: is a organic acidemia; is a Metabolic Brain Diseases, Inborn; is a amino acid metabolic disorder
Child terms with annotated genes: maple syrup urine disease type IA (1); dihydrolipoamide dehydrogenase deficiency (1); maple syrup urine disease type IB (1); maple syrup urine disease type II (1)
